ALOX5AP (Homo sapiens): relations recorded in curated interaction databases

ALOX5AP interacts with ALOX5 (BioGRID/HPRD) [PMID 9445303, 19233132, 26327594, 26396238]; AQP6 (IntAct/BioGRID) [PMID 32296183]; ATF2 (BIND) [PMID 15546613]; CEBPB (BIND) [PMID 16054042]; CEBPG (BIND) [PMID 16054042]; CLIC1 (IntAct/BioGRID) [PMID 21988832]; E2F1 (BIND) [PMID 11799067]; E2F4 (BIND) [PMID 11799067, 15525513, 15782160]; FFAR2 (IntAct/BioGRID) [PMID 32296183]; FRA10AC1 (IntAct/BioGRID) [PMID 28514442]; GPR42 (IntAct/BioGRID) [PMID 32296183]; JUN (BIND) [PMID 15546613]; LTC4S (BioGRID) [PMID 19233132]; MYC (BIND) [PMID 15944709]; NAPB (IntAct/BioGRID) [PMID 32296183]; NRF1 (BIND) [PMID 15525513]; OPRM1 (IntAct/BioGRID) [PMID 32296183]; POLR2A (BIND) [PMID 15899964]; RBL2 (BIND) [PMID 15525513]; SLC29A2 (IntAct/BioGRID) [PMID 32296183]; TAF1 (BIND) [PMID 15899964]; TMEM120B (IntAct/BioGRID) [PMID 32296183].